# Mature MSN(medium spiny neuron), Lateral ganglionic eminence

Organism: Homo sapiens
Source: CellMarker 2.0
Tissue: Lateral ganglionic eminence
Condition: normal

Marker genes (1):
- BCL11B (BCL11 transcription factor B): reported as CTIP2; experiment (PMID 33958447)

Papers: The coding and long noncoding single-cell atlas of the developing human fetal striatum. Science (New York, N.Y.) 2021 (PMID 33958447)
